Organism: Homo sapiens
Source: Harmonizome dataset GO Biological Process Annotations 2023
Set type: biological process
Association: gene-biological process associations from curated gene annotations
Measurement: association by literature curation

Genes (8):
- C20orf173 (chromosome 20 open reading frame 173)
- ST3GAL1 (ST3 beta-galactoside alpha-2,3-sialyltransferase 1)
- ST3GAL2 (ST3 beta-galactoside alpha-2,3-sialyltransferase 2)
- ST3GAL4 (ST3 beta-galactoside alpha-2,3-sialyltransferase 4)
- ST6GAL1 (ST6 beta-galactoside alpha-2,6-sialyltransferase 1)
- ST6GAL2 (ST6 beta-galactoside alpha-2,6-sialyltransferase 2)
- ST6GALNAC2 (ST6 N-acetylgalactosaminide alpha-2,6-sialyltransferase 2)
- ST8SIA3 (ST8 alpha-N-acetyl-neuraminide alpha-2,8-sialyltransferase 3)

Gene set: sialylation
The covalent attachment of sialic acid to a substrate molecule. (Gene Ontology, GO_0097503)
Link: http://amigo.geneontology.org/amigo/term/GO_0097503
